Organism: Homo sapiens
Source: miEAA, GO Annotations indirect mature

microRNAs (27):
hsa-miR-1249-5p, hsa-miR-145-3p, hsa-miR-149-3p, hsa-miR-200c-3p, hsa-miR-204-5p, hsa-miR-22-3p, hsa-miR-298, hsa-miR-3150b-3p, hsa-miR-335-5p, hsa-miR-4510, hsa-miR-4728-5p, hsa-miR-4784, hsa-miR-5197-3p, hsa-miR-581, hsa-miR-6127, hsa-miR-6129, hsa-miR-6130, hsa-miR-6133, hsa-miR-6731-5p, hsa-miR-6760-5p, hsa-miR-6785-5p, hsa-miR-6797-5p, hsa-miR-6873-5p, hsa-miR-6883-5p, hsa-miR-7-5p,
hsa-miR-8085, hsa-miR-9500

microRNA set: brain-derived neurotrophic factor binding (GO:0048403)
